PMC8236808-Table 2.xlsx-EGFR Wild-Type SCC-Gene EGFR
Homo sapiens, Enrichr library Rummagene kinases

Study: PMC8236808
Set type: gene sets mined from supplementary tables of open-access papers
Resource: https://rummagene.com/

Genes (241):
ABCB1, ADGRB3, AKT1, AKT2, ALK, AMER1, APC, AR, ARID1A, ARID1B, ARID2, ATM, ATR, ATRX, AXIN2, AXL, BAD, BARD1, BAX, BCR, BLM, BMPR1A, BORCS8-MEF2B, BRCA1, BRCA2,
BRD4, BRIP1, BUB1B, CBL, CBLB, CCN6, CCND1, CCNE1, CD274, CDK4, CDK6, CDKN1B, CDKN1C, CDKN2A, CDKN2B, CEBPA, CHD4, CHD8, CHEK1, CREBBP, CRKL, CSF1R, CTCF, CUL3, CYP2A13,
CYP2A6, CYP2A7, DDR2, DICER1, DLL3, DOT1L, DPYD, EGFR, EIF1AX, EIF1AY, EMSY, EP300, EPAS1, EPHA2, EPHA3, ERBB2, ERBB3, ERBB4, ERCC3, ERCC4, ERCC5, ETV4, EXT2, EZH2, FANCA,
FANCC, FANCD2, FANCE, FANCF, FANCM, FAT1, FBXW7, FGF19, FGFR1, FGFR4, FH, FLCN, FLT1, FLT3, FLT4, FOXA1, FOXL2, GATA2, GATA3, GATA4, GATA6, GNAS, GRIN2A, GRM3, GRM8,
HDAC9, HGF, HRAS, IDH1, IFNA1, IFNA10, IFNA13, IFNA14, IFNA16, IFNA17, IFNA2, IFNA21, IFNA4, IFNA5, IFNA6, IFNA7, IFNA8, IGF1R, IKBKE, IL7R, JUN, KDM5A, KDR, KEAP1, KIF1B,
KIT, KITLG, KMT2A, KMT2B, KMT2D, KRAS, LHCGR, LMO1, LRP1B, LYN, MAP2K1, MAP2K2, MAP3K1, MAP3K4, MCL1, MDM2, MECOM, MED12, MEF2B, MET, MITF, MLH3, MSH6, MTOR, MUTYH,
MYCL, MYCLP1, MYCN, MYD88, NBN, NCOR1, NF1, NFE2L2, NOTCH1, NOTCH2, NOTCH3, NRAS, NRG1, NSD1, NTRK1, NTRK2, NTRK3, PAK3, PARP1, PAX5, PBRM1, PDCD1LG2, PDE11A, PDGFRA, PDGFRB,
PDK1, PGR, PIK3C3, PIK3CA, PIK3R1, PIK3R2, PKHD1, PMS2, POLD1, POT1, PRKACA, PRKAR1A, PRKCI, PRKN, PTCH1, PTEN, PTK2, PTPN13, RAD51B, RAD51C, RAD54L, RAF1, RB1, RECQL4, RELN,
RET, RICTOR, ROS1, RPTOR, RUNX1T1, SDHA, SDHB, SDHD, SETD2, SF3B1, SMAD2, SMAD4, SMARCA4, SOX2, SRY, STAG2, STAT3, STK11, STMN1, TAP1, TAP2, TEK, TERT, TET2, TGFBR2,
THADA, TNFRSF11A, TOP1, TOP2A, TP53, TP63, TPMT, TSC1, TSC2, TTF1, VEGFA, WRN, WT1, XPA, YAP1, ZNF703
